# neuron apoptotic process

Organism: Homo sapiens
Source: Harmonizome dataset GO Biological Process Annotations 2015
Set type: biological process

Any apoptotic process in a neuron, the basic cellular unit of nervous tissue. Each neuron consists of a body, an axon, and dendrites. Their purpose is to receive, conduct, and transmit impulses in the nervous system. (Gene Ontology, GO_0051402)

Genes (38):
AIFM1, APAF1, APP, ATM, ATN1, BAX, BCL2, BCL2L1, BID, BIRC8, BNIP3, BOK, CASP3, CDK5, DIABLO, ERBB3, FADD, FAM162A, FAS, GAPDH, GRIK2, HTT, LIG4, LMTK1, MAX,
NAE1, NGF, NLRP1, PIGT, POLB, POU4F3, PSEN1, RB1, SCN2A, SIAH1, TNFRSF21, TP53, TP63

Link: http://amigo.geneontology.org/amigo/term/GO:0051402
